Pathway: gamma-Glutamyltransferase Deficiency
Species: Rattus norvegicus
Database: PathWhiz, Enrichment Map gene sets
Identifier: PW000110
Note: members projected from human orthologs

Genes (11):
Anpep, Casp7, Gclc, Gclm, Ggct, Ggt6, Gpx1, Gsr, Gss, Gsto2, Oplah
